LINC01864
Homo sapiens, Enrichr library lncHUB lncRNA Co-Expression

Set type: genes whose expression correlates most with the named gene across public RNA-seq samples
Resource: https://amp.pharm.mssm.edu/lnchub/

Genes (100):
ASIC4, RASGRP2, ZNF169, CACNG7, GPATCH11, SYNGAP1, FAM216A, PCDHGA2, ARRDC5, ZNF660, ARL17A, NUTM2G, LINGO3, PCDHGA1, LRRC37B, PCDHGA10, LRRTM2, BTBD18, APC2, TSSK3, GPR75, NPIPB6, FAM229A, PCDHGA6, RFX8,
RAB44, FCHSD2, PEAK3, AGAP5, PCDHGC5, ZNF708, RBM4B, NRXN2, CRMP1, CCDC88A, PCDHGA4, ARL17B, CSPG5, GPR162, SPDYE9, NUTM2B, GDAP1L1, CLASP2, KMT2A, KIF21B, NKTR, SPDYE8, DNER, ATCAY, PIKFYVE,
ZNF711, FXYD6, NPIPB9, DNAH1, SUGP2, C20orf203, PGBD4, RNASE3, SPDYE21, NPIPB5, RSKR, CARD8, EBLN2, NPIPB8, PHF21A, RASSF2, HMBOX1, PCDHGC3, ELAVL3, LRRC37A, ICA1L, ARHGAP33, AGO3, TSSK4, DNHD1,
ZNF333, DGKG, GRIK5, NTNG2, L3MBTL1, PCDHGB2, ZNF154, DNAJC18, NLGN3, TRIM9, PROX2, GPR173, CELF2, PCDHGB7, NIM1K, LRRC37A2, PCDHGC4, ATG16L2, SEC31B, VN1R1, ATAT1, LHFPL4, ZNF439, FAM181B, ZNF445
